Organism: Escherichia coli K-12
Source: Gene Ontology annotations
Aspect: molecular function
Evidence codes: EXP inferred from experiment; IEA electronic annotation

Genes annotated directly (1):
- wecA: enables, EXP PMID:17237164; EXP PMID:9134438; IEA

GO term: UDP-N-acetylglucosamine-undecaprenyl-phosphate N-acetylglucosaminephosphotransferase activity
Catalysis of the reaction: UDP-N-acetyl-alpha-D-glucosamine + ditrans,octacis-undecaprenyl phosphate = UMP + N-acetyl-alpha-D-glucosaminyldiphospho-ditrans,octacis-undecaprenol.
Identifier: GO:0036380
Parent terms: is a phosphotransferase activity, for other substituted phosphate groups
